mitochondrial genome maintenance: normal
Saccharomyces cerevisiae S288C, Saccharomyces Genome Database phenotype annotations

The maintenance of a stable and complete mitochondrial genome.

Genes whose perturbation gives this phenotype (1):
- ILV5 (ketol-acid reductoisomerase): reduction of function, classical genetics PMID:12381727
